# visual impairment and progressive phthisis bulbi

Organism: Homo sapiens
Source: GenCC gene-disease validity submissions

Genes (1):
- MARK3 (microtubule affinity regulating kinase 3): limited (autosomal recessive, Ambry Genetics); limited (unknown, Labcorp Genetics (formerly Invitae)) PMID:29771303; limited (autosomal recessive, G2P) PMID:29771303

Identifier: MONDO:0032655
